Organism: Homo sapiens
Source: miEAA, GO Annotations indirect mature

microRNAs (48):
hsa-miR-1262 hsa-miR-1290 hsa-miR-153-3p hsa-miR-19a-5p hsa-miR-19b-1-5p hsa-miR-19b-2-5p hsa-miR-25-3p hsa-miR-3167 hsa-miR-32-5p hsa-miR-329-5p hsa-miR-3617-5p hsa-miR-363-3p hsa-miR-367-3p hsa-miR-3680-3p hsa-miR-4325 hsa-miR-4457 hsa-miR-448 hsa-miR-4484 hsa-miR-450b-5p hsa-miR-4666a-5p hsa-miR-4701-3p hsa-miR-4731-3p hsa-miR-4801 hsa-miR-507 hsa-miR-508-5p
hsa-miR-542-3p hsa-miR-548an hsa-miR-557 hsa-miR-5689 hsa-miR-600 hsa-miR-603 hsa-miR-624-3p hsa-miR-641 hsa-miR-6512-3p hsa-miR-661 hsa-miR-6720-5p hsa-miR-6736-5p hsa-miR-6742-3p hsa-miR-6768-3p hsa-miR-6776-5p hsa-miR-6849-3p hsa-miR-766-3p hsa-miR-7703 hsa-miR-8485 hsa-miR-876-5p hsa-miR-92a-3p hsa-miR-92b-3p hsa-miR-95-5p

microRNA set: signal transduction involved in regulation of gene expression (GO:0023019)
